Organism: Aspergillus nidulans FGSC A4
Source: Gene Ontology annotations
Aspect: molecular function
Evidence codes: IBA biological aspect of ancestor; IEA electronic annotation

Genes annotated directly (3):
- ANIA_08869: enables, IEA
- ANIA_02133: enables, IEA
- ANIA_00474: enables, IBA; IEA

GO term: uracil phosphoribosyltransferase activity
Catalysis of the reaction: diphosphate + UMP = 5-phospho-alpha-D-ribose 1-diphosphate + uracil.
Identifier: GO:0004845
Parent terms: is a pentosyltransferase activity
